histone threonine kinase activity
Homo sapiens, Harmonizome dataset GO Molecular Function Annotations 2015

Catalysis of the transfer of a phosphate group to a threonine residue of a histone. Histones are any of a group of water-soluble proteins found in association with the DNA of plant and animal chromosomes. (Gene Ontology, GO_0035184)

Link: http://amigo.geneontology.org/amigo/term/GO:0035184
Set type: molecular function

Genes (7):
CHEK1, DCAF1, HASPIN, PKN1, PRKCA, PRKCB, VRK1
